Relations of Homo sapiens METTL1 in curated interaction databases, through Pathway Commons

METTL1 interacts with AARS1 (BioGRID) [PMID 22863883]; ACTR2 (BioGRID) [PMID 22863883]; ACTR3 (BioGRID) [PMID 22863883]; AKT1 (BIND/BioGRID/HPRD) [PMID 15861136]; APEX1 (BioGRID) [PMID 26344197]; ARPC1B (BioGRID) [PMID 22863883]; ARPC2 (BioGRID) [PMID 22863883]; ARPC4 (BioGRID) [PMID 22863883]; ARPC5 (BioGRID) [PMID 22863883]; C15orf40 (BioGRID) [PMID 26344197]; CACYBP (BioGRID) [PMID 22863883]; CTPS2 (BioGRID) [PMID 22863883]; DIAPH2 (BioGRID) [PMID 35831314]; DNAAF5 (BioGRID) [PMID 22863883]; DR1 (BioGRID) [PMID 22863883]; ENG (IntAct/BioGRID) [PMID 31540324]; FEN1 (DIP) [PMID 26751069]; GTF2I (BioGRID) [PMID 22863883]; H4C1 (DIP) [PMID 26751069]; H4C11 (DIP) [PMID 26751069]; H4C12 (DIP) [PMID 26751069]; H4C13 (DIP) [PMID 26751069]; H4C14 (DIP) [PMID 26751069]; H4C15 (DIP) [PMID 26751069]; H4C16 (DIP) [PMID 26751069].
METTL1 interacts with H4C2 (DIP) [PMID 26751069]; H4C3 (DIP) [PMID 26751069]; H4C4 (DIP) [PMID 26751069]; H4C5 (DIP) [PMID 26751069]; H4C6 (DIP) [PMID 26751069]; H4C8 (DIP) [PMID 26751069]; H4C9 (DIP) [PMID 26751069]; IPO11 (BioGRID) [PMID 22863883]; KIFBP (BioGRID) [PMID 22863883]; MAX (BIND) [PMID 12808131]; METTL18 (BioGRID) [PMID 23349634]; MYC (BIND) [PMID 12808131]; NIF3L1 (BioGRID) [PMID 22863883]; NPLOC4 (BioGRID) [PMID 22863883]; NUCB1 (BioGRID) [PMID 22863883]; PCLAF (BioGRID) [PMID 22863883]; PCNA (DIP) [PMID 26751069]; PDLIM5 (BioGRID) [PMID 22863883]; PPA2 (BioGRID) [PMID 26344197]; PRDX1 (BioGRID) [PMID 22863883]; PRDX2 (BioGRID) [PMID 22863883]; PRKDC (BioGRID) [PMID 22863883]; RPS16 (DIP) [PMID 26751069]; RPS6KA1 (HPRD) [PMID 15861136]; RPS6KA3 (BIND) [PMID 15861136].
METTL1 interacts with RPSA2 (BioGRID) [PMID 33961781]; SIRT6 (BioGRID) [PMID 34244565]; SNU13 (BioGRID) [PMID 26344197]; SSB (BioGRID) [PMID 35271311]; TAF1 (BIND) [PMID 12808131]; TOM1L1 (BioGRID) [PMID 22863883]; TP53BP1 (IntAct/BioGRID) [PMID 24981860]; TP53RK (BioGRID) [PMID 22863883]; TPD52L2 (BioGRID) [PMID 22863883, 26344197]; TPRKB (BioGRID) [PMID 22863883]; TRIM67 (BioGRID) [PMID 36215168]; TRMT61A (BioGRID) [PMID 26344197]; TSNAX (BioGRID) [PMID 26344197]; UBE3A (BioGRID) [PMID 22863883]; WDR4 (BIND/IntAct/DIP/BioGRID/HPRD) [PMID 15861136, 16189514, 22939629, 25416956, 26186194, 26344197 and 6 more]; ZWINT (BioGRID) [PMID 33961781].
METTL1 is affected by S-adenosyl-L-methionine zwitterion (IntAct) [PMID 14681455, 36599985].
METTL1 is in a complex with WDR4 (IntAct) [PMID 14681455, 36599985].